Organism: Homo sapiens
Source: Enrichr library Enrichr Submissions TF-Gene Coocurrence
Set type: genes that most often occur with a transcription factor in gene lists submitted by users
Resource: http://amp.pharm.mssm.edu/Enrichr

Genes (299):
RPS25, TXNIP, AHNAK, DDX17, YWHAB, RPS6, EEF1G, DDX6, TTC3, IVNS1ABP, RPS19, EEF1A1, SRSF11, HMGN1, SRSF3, PRDX1, DDOST, XPO1, NPM1, HSPA8, ENO1, RPL5, RPL13A, SRRM1, TPM1,
PLEC, IQGAP1, CFL1, EWSR1, EEF1B2, CALM1, DEK, CAPRIN1, ATP5F1C, P4HB, SLC38A2, CAPZB, GAPDH, RPL7, PGD, NUCKS1, ADD3, HNRNPAB, RPL10A, CHD4, DDX21, NAP1L1, HSP90AB1, GNB1, CIRBP,
TPT1, PCBP1, HNRNPA3, RPL24, RPL27, YWHAZ, EIF4A2, RPL8, MYH9, SON, FTH1, RPL4, HNRNPDL, ERBIN, CCT2, LUC7L3, IRF2BP2, ACTB, BHLHE40, RBM39, SRSF1, NCOR1, UBC, MYL6, BCLAF1,
CBX5, PPP1CB, HSPB1, SYNCRIP, YWHAQ, RPL28, SQSTM1, PGK1, YBX1, RPL31, LBR, HSPA9, RPLP2, EIF4A1, RPS14, GTF2I, LASP1, VDAC2, RPLP0, TOP1, SKP1, SRRM2, SET, PRKAR1A, RPL37A,
HSP90AA1, KIF5B, PUM1, HNRNPH1, HSPA5, FN1, DDX5, HNRNPA2B1, HNRNPL, RPL13, ILF2, YWHAE, RPS20, RPL6, NCOA3, CNBP, MAT2A, HNRNPM, SMC4, RPS9, SLC25A3, GDI2, TCP1, DPYSL2, MRPS7,
PRRC2C, ASPH, PRKCSH, MRPS12, ACTR3, CORO1C, PARK7, HNRNPD, RPS15A, PXDN, RBBP4, CTSB, DYNLL1, RPL35, ST13, CSNK1A1, THRAP3, RACK1, MATR3, PKM, RPL12, POLR1G, STMN1, ITGB1, TPM3,
ACLY, TMPO, TOP2B, YWHAG, HSPD1, VCL, RAN, H1-0, HMGB1, CSDE1, RPL23, ACTR2, NOP58, TRAF3, PDIA3, CALR, LGALS1, RPS23, PTP4A2, TRIP12, EIF4G2, PRNP, MACROH2A1, RPS5, NACA,
ITM2C, ATP1A1, ATRX, G3BP1, RPL11, TARDBP, ATP2A2, ARF4, PPIA, ACTG1, JUN, PABPC1, B2M, RPS2, LMNA, EIF4B, SRSF7, EEF2, HSPH1, SPAG9, EIF5, KHDRBS1, COPA, CDC42, PFN1,
RPL3, SERBP1, HMGB2, CAPN2, TPR, PICALM, FLNB, APP, TPI1, RPS11, RPS3, HNRNPR, LRIG1, PSIP1, KPNB1, GLUL, ITM2B, ILF3, NONO, HNRNPU, CTNNB1, TUBB, RPL19, ANXA2, SLC25A5,
HNRNPF, CANX, RPS24, HNRNPA1, CLIC4, DHX15, MARCKS, ACTN1, DNAJA1, SF3B1, AP2M1, SEC31A, EGR1, HNRNPC, VCP, TRA2B, LDHA, EPRS1, RPL9, RPS13, HHAT, GPI, TUBB4B, DDX3X, DNPEP,
FUBP1, NUCLEOLIN, KTN1, HNRNPK, CCT3, EEF1D, SFPQ, EIF3A, FLNA, RPL27A, PSAP, RPL18, CLTC, HDGF, SRSF6, ALDOA, TUBA1B, RPL7A, HOOK1, PTBP1, SPTBN1, TAGLN2, RPL14, CALU, SRSF2,
TUBA1A, HUWE1, DDR2, PCBP2, DHX9, HSP90B1, HSPA4, ANP32E, MBNL1, DYNC1H1, RPL22, RPS10, ARPC2, GNAS, PDPK1, RTN4, VIM, PSMA7, CTDSP2, MACF1, RPS8, ATP5F1B, WNK1, ATP5F1A

Set: HP1BP3
